Organism: Homo sapiens
Source: LncTarD

Positively regulated targets (2):
- FERMT3 (FERM domain containing kindlin 3): Hepatocellular carcinoma, cell proliferation(+);cell invasion(+); Hepatocellular carcinoma, cell proliferation(+);cell migration(+);cell invasion(+);cell cycle(+); PMID 30471857, 34869051
- TOB1 (transducer of ERBB2, 1): Triple-negative breast cancer, ceRNA(miR-32-5p), cancer progression(+);cell proliferation(+);apoptosis process(-);cell migration(+);cell invasion(+); PMID 32307083

Regulator (lncRNA or gene): WEE2-AS1 (WEE2 antisense RNA 1)
